microRNA set: RYK
Species: Homo sapiens
Database: miEAA, NPInter mature

microRNAs (26):
- hsa-miR-1299
- hsa-miR-130a-3p
- hsa-miR-142-3p
- hsa-miR-18a-3p
- hsa-miR-1913
- hsa-miR-197-3p
- hsa-miR-219a-2-3p
- hsa-miR-3163
- hsa-miR-3180-3p
- hsa-miR-324-3p
- hsa-miR-34b-3p
- hsa-miR-4279
- hsa-miR-4644
- hsa-miR-497-3p
- hsa-miR-501-3p
- hsa-miR-516b-3p
- hsa-miR-518c-3p
- hsa-miR-520a-3p
- hsa-miR-525-3p
- hsa-miR-548c-3p
- hsa-miR-551b-3p
- hsa-miR-584-5p
- hsa-miR-605-5p
- hsa-miR-656-3p
- hsa-miR-767-3p
- hsa-miR-875-3p
